Organism: Sus scrofa
Source: Gene Ontology annotations
Aspect: biological process
Evidence codes: IEA electronic annotation

Genes annotated directly (1):
- PHOX2B (paired like homeobox 2B): involved in, IEA

GO term: retrotrapezoid nucleus neuron differentiation
The process in which a relatively unspecialized cell acquires specialized features of a neuron whose cell body resides in the retrotrapezoid nucleus.
Identifier: GO:0061452
Parent terms: is a central nervous system neuron differentiation; part of retrotrapezoid nucleus development
